Organism: Schizosaccharomyces pombe
Source: Gene Ontology annotations
Aspect: biological process
Evidence codes: IMP mutant phenotype

Genes annotated directly (1):
- ptc4 (mitochondrial serine/threonine protein phosphatase PP2C catalytic subunit Ptc4): involved in, IMP PMID:10436019

GO term: positive regulation of autophagosome maturation
Any process that activates or increases the frequency, rate or extent of autophagosome maturation.
Identifier: GO:1901098
Synonyms: activation of autophagosome maturation; positive regulation of autophagic vacuole fusion; positive regulation of autophagosome fusion; up regulation of autophagic vacuole fusion; up regulation of autophagic vacuole maturation; up regulation of autophagosome maturation
Parent terms: is a positive regulation of organelle organization; is a positive regulation of macroautophagy; is a positive regulation of protein-containing complex disassembly; is a regulation of autophagosome maturation
Regulates: positively regulates autophagosome maturation
